Organism: Homo sapiens
Source: Enrichr library PhenGenI Association 2021
Set type: genes mapped to variants associated with a trait
Resource: https://www.ncbi.nlm.nih.gov/gap/phegeni

Genes (20):
AHR, ARID3B, CD83, CLK3, CYP1A1, CYP1A2, CYP2A6, CYP2A7, CYP2B6, CYP2B7P, CYP2F2P, CYP2G1P, GCKR, LINC01108, LOC101927609, LOC101929333, NUMBL, RAD17P1, SNX13, UBL7-DT

Set: Caffeine
